Arf family mediated signaling pathway
Rattus norvegicus, Rat Genome Database Pathway Ontology annotations

Arf family mediated signaling pathways are involved in the regulation of intracellular vesicle trafficking. In particular they appear to control early events such as vesicle budding.

Identifier: PW:0000387
Parent terms: is a Ras superfamily mediated signaling pathway
Evidence codes: IDA direct assay; ISO sequence orthology

Genes annotated directly (2):
- Arl6 (ARF like GTPase 6): ISO PMID:15314642
- Git1 (GIT ArfGAP 1): IDA PMID:9826657

Genes annotated directly: ISO from PID (19):
Asap1, Pip5k1a, Cd4, Arfgap1, Copa, Pld2, Uso1, Ap2m1, Cyth2, Gosr2, Kdelr1, Clta, Rac1, Ap2a1, Arf1, Cltb, Gbf1, Arfip2, Gga3
